Organism: Schizosaccharomyces pombe
Source: PomBase single-locus phenotype annotations

Genes whose perturbation gives this phenotype (3):
- nuc2 (anaphase-promoting complex TPR lobe subcomplex subunit Apc3): nuc2- (unknown, Not assayed or wild type, microscopy) PMID:11950879
- ubc11 (ubiquitin-conjugating enzyme E2-C Ubc11): ubc11-P93L (amino_acid_mutation, Not assayed or wild type, microscopy) PMID:23442800
- cut4 (anaphase-promoting complex platform subcomplex scaffold subunit Apc1): cut4-ts (unknown, Not assayed or wild type, microscopy) PMID:11950879

Further genes annotated to more specific terms (3):
eso1, sgo2, skp1

Phenotype: normal attachment of spindle microtubules to kinetochore
A cellular process phenotype in which the attachment of spindle microtubules to the kinetochore during a mitotic or meiotic nuclear division is normal (i.e. indistinguishable from wild type).
Identifier: FYPO:0003570
Parent terms: is a regulation phenotype; is a normal cellular process
Child terms with annotated genes: normal attachment of spindle microtubules to kinetochore during meiosis I (1); normal mitotic sister chromatid biorientation (2)
